Organism: Canis lupus familiaris
Source: Gene Ontology annotations
Aspect: molecular function
Evidence codes: IBA biological aspect of ancestor; IEA electronic annotation

Genes annotated directly (1):
- TSLIG1 (tRNA splicing ligase complex subunit 1): contributes to, IBA | enables, IEA

GO term: protein guanylyltransferase activity
Catalysis of the reaction: GTP + protein = diphosphate + guanylyl-protein; mediates the addition of an guanylyl (guanosine 5'-monophosphate; GMP group) to specific residues of target proteins.
Identifier: GO:0044600
Parent terms: is a guanylyltransferase activity
